Gene set: PMC3052437-mmc2.xls-IL-4 Macrophage-RSG DOWN-Common Name
Species: Homo sapiens
Database: Enrichr library Rummagene signatures
Study: PMC3052437
Set type: gene sets mined from supplementary tables of open-access papers
Resource: https://rummagene.com/

Labelled down (170):
DDR1, DNAJB5, WDR91, FABP3, GREM1, PRMT2, EVI2A, GPR65, CLEC5A, BST1, ZNF467, GTF2IRD1, RASAL2, IDS, PSTPIP1, CYP2S1, TIMP2, LILRB2, CCR3, RHBDD2, CD209, BIN2, NUMA1, FGD4, RASGEF1B,
NFATC3, ZBTB46, FCGR1BP, SNCA, DMWD, SLC2A3, LRRC25, MMP7, IRF2BPL, NDRG2, LILRA5, CCM2L, NPL, SMAD1, TGFBI, LST1, ANKH, VSIR, TM6SF1, FGL2, LILRB1, CORO1A, ARHGAP9, CXCL6, LPAR6,
SLC7A8, FPR1, ILRUN, BMP2K, PTGS1, ARHGAP18, VEGFA, LILRA2, MAP2K6, RCBTB2, PAK1, DUSP6, CCR5, LILRA6, GPX3, LGMN, ST8SIA4, S100A9, ITGB2, FRMD4B, CCL2, CELF2, INPP5A, LILRB5, CCR1,
FOXN3, SLC23A2, CD163, H2BC5, PRG2, UST, MYOF, HS3ST2, FPR2, CSF1, TK2, CCL7, HS2ST1, SEMA6B, VASH1, SLC2A14, CD226, CYTH4, ITGAM, CHST11, KISS1R, PLCB1, LILRA1, SLCO2B1, PPARD,
LILRA3, TMEM121B, LY96, FNBP1, RUNX3, CYSLTR1, HK3, IL1R2, GLRX, FPR3, PDPN, ASAP1, SKI, FBP1, CCL24, EXOG, NDP, ATP2B4, OLIG1, HAMP, RASAL1, SPATA13, SCPEP1, DBNDD2, HOMER3,
CEMIP, IL1RAP, SYT11, RHOB, RXRA, CLEC7A, DCSTAMP, NOTCH3, FCGR1A, SLC25A40, CSF1R, PLXND1, PLXDC2, SATB1, CD84, IL18BP, DNAJC15, TNFSF10, CAMK1, CAPG, LILRA4, BRCA2, GSN, SLAMF8, CA2,
TAGAP, RAC2, ME1, SH3PXD2B, JAG1, CCL8, KIFC3, TRIM2, CKLF, CD9, PNKD, GDF15, CXCL5, LAT2, PCSK5, CTSK, ABHD2, SLC11A1, GPR162, DLL1
